SMARCA4
Homo sapiens, miEAA, NPInter mature

microRNAs (4):
- hsa-miR-155-3p
- hsa-miR-16-1-3p
- hsa-miR-342-3p
- hsa-miR-615-3p
